# Toll-like receptor binding

Organism: Bos taurus
Source: Gene Ontology annotations
Aspect: molecular function
Evidence codes: IBA biological aspect of ancestor; IEA electronic annotation

Binding to a Toll-like protein, a pattern recognition receptor that binds pattern motifs from a variety of microbial sources to initiate an innate immune response.

Genes annotated directly (3):
- MYD88 (MYD88 innate immune signal transduction adaptor): enables, IBA
- SYK (spleen associated tyrosine kinase): enables, IEA
- UNC93B1 (unc-93 homolog B1, TLR signaling regulator): enables, IEA; IBA

Further genes annotated to more specific terms (4):
- LY96 (lymphocyte antigen 96)
- TIRAP (TIR domain containing adaptor protein)
- TLR10 (toll like receptor 10)
- TLR6 (toll like receptor 6)

Identifier: GO:0035325
Synonyms: TLR binding
Parent terms: is a signaling receptor binding
Child terms with annotated genes: Toll-like receptor 4 binding (2); Toll-like receptor 2 binding (3)
